PFOCR Pathway Figure Associations 2023
Organism: Homo sapiens
Source: Harmonizome

## PMC2648546__F8
A new feedback loop for p53 pathway (Pathway Figure Optical Character Recognition, )
Genes: BAX, CDK2, MDM2

## PMC2685460__F7
Induction of Distinct TLR2-Mediated Proinflammatory and Proadhesive Signaling Pathways in Response to Porphyromonas gingivalis Fimbriae (Pathway Figure Optical Character Recognition, )
Genes: CD14, MYD88, RAC1, TIRAP

## PMC2582196__F2
Classic renin-angiotensin-aldosterone system (RAAS) pathway and angiotensin II (Ang II)/insulin signaling in the vascular smooth muscle cell (Pathway Figure Optical Character Recognition, )
Genes: ACE, IRS1, NOX1

## PMC2346559__F1
An Allosteric Mechanism for Switching between Parallel Tracks in Mammalian Sulfur Metabolism (Pathway Figure Optical Character Recognition, )
Genes: BHMT, CBS, GNMT, MGA, MTHFR

## PMC2518924__F9
The CEBPD network (Pathway Figure Optical Character Recognition, )
Genes: CEBPD, FOS, GFAP, MBP

## PMC139865__F12
Innate immunity pathways in Drosophila (Pathway Figure Optical Character Recognition, )
Genes: NFKB2, REL, TRAF6

## PMC2828057__F1
Genetic factors influencing cytarabine therapy (Pathway Figure Optical Character Recognition, )
Genes: CDA, DCK, DCTD, NT5C2, RRM2

## PMC2768486__F10
Possible mechanism by which BMPs and estrogen regulate GNRH production by GT1-7 cells (Pathway Figure Optical Character Recognition, )
Genes: ACTR2, BMP4, BMP7

## PMC2782690__F3
Is cancer a disease of abnormal cellular metabolism? (Pathway Figure Optical Character Recognition, )
Genes: CIT, F2, MYC, TIGAR

## PMC3251006__F5
ECM-receptor interaction and focal adhesion pathway (Pathway Figure Optical Character Recognition, )
Genes: CD6, ILK, PTEN, SHE

## PMC1190322__F10
CdGAP mediates cross talk between the Ras/MAPK pathway and the regulation of Rac1 activity (Pathway Figure Optical Character Recognition, )
Genes: GRB2, RAC1, SHE, TIAM1

## PMC3035994__F1
Simplified model of nutrient signaling pathways influencing metabolic responses (Pathway Figure Optical Character Recognition, )
Genes: PTEN, RHEB, TSC1, TSC2

## PMC3089878__F2
Cholesterol transport in the CNS (Pathway Figure Optical Character Recognition, )
Genes: APOE, LDLR, PC, VLDLR

## PMC1832150__F1
CoQ10biosynthetic pathway with eight known biosynthetic enzymes denoted as COQ1-8 (Pathway Figure Optical Character Recognition, )
Genes: COQ2, COQ3, COQ5, COQ6, COQ7

## PMC3202302__F2
Signaling by the TNFR superfamily in B-cell biology and disease (Pathway Figure Optical Character Recognition, )
Genes: BCR, CD40, RELB

## PMC3236571__F7
Resistance mechanisms in the TRAIL signaling pathway (Pathway Figure Optical Character Recognition, )
Genes: BAX, BCL2, FADD

## PMC1326163__F4
TSH-cAMP signaling pathway in thyrocytes and its negative feedback regulators (Pathway Figure Optical Character Recognition, )
Genes: CREM, RGS2, TSHR

## PMC2780603__F1
EGF receptor-signal transduction pathway (Pathway Figure Optical Character Recognition, )
Genes: EGF, EGFR, SOS1

## PMC2785637__F1
Schematic overview of hepatic lipid biosynthetic pathways (Pathway Figure Optical Character Recognition, )
Genes: PEMT, PSD, TG

## PMC2581573__F1
The IL-1 signaling pathway (Pathway Figure Optical Character Recognition, )
Genes: IRAK4, MYD88, TAB2, TAB3, TRAF6

## PMC2978721__F8
Functional Interaction between Acyl-CoA Synthetase 4, Lipooxygenases and Cyclooxygenase-2 in the Aggressive Phenotype of Breast Cancer Cells (Pathway Figure Optical Character Recognition, )
Genes: ACOT2, ACSL4, DBI, TSPO

## PMC2909319__F9
Model: a Src-Tks5-Nck signalling pathway in invadopodia (Pathway Figure Optical Character Recognition, )
Genes: GRB2, PI3, SRC

## PMC3109867__F1
Insulin/iGF-1 signaling pathway is conserved across phylogeny (Pathway Figure Optical Character Recognition, )
Genes: AKT2, IGF1, PDK1, PTEN, SGK1

## PMC2901643__F2
Putative signaling components in fungal mating interactions (Pathway Figure Optical Character Recognition, )
Genes: CDC42, PRF1, TF

## PMC2779044__F4
Model describing the regulation of protein synthesis by AMPK, Ca++ and Akt -signaling pathways (Pathway Figure Optical Character Recognition, )
Genes: EEF2, EEF2K, RHEB, TSC1, TSC2

## PMC3133882__F4
Diverse mechanisms for activation of Wnt signalling in the ovarian tumour microenvironment (Pathway Figure Optical Character Recognition, )
Genes: APC, GSK3B, LPA

## PMC3203793__F1
Sir-two-homolog 2 (Sirt2) modulates peripheral myelination through polarity protein Par-3/atypical protein kinase C (aPKC) signaling. (Pathway Figure Optical Character Recognition, )
Genes: APC, GSK3B, SIRT2

## PMC1304358__F3
Examples of extreme signaling pathways of the JAK-STAT signaling network (Pathway Figure Optical Character Recognition, )
Genes: IFNE, JAK2, STAT2

## PMC2173577__F9
Proposed model for the roles of Sos-1 in the signaling pathway leading to activation of Rac (Pathway Figure Optical Character Recognition, )
Genes: EPS8, GRB2, SOS1

## PMC2847521__F11
Proposed model for the I3C disruption of a cross-regulatory positive feedback loop involving expression of GATA3 and ERA by stimulating the degradation of ERA protein (Pathway Figure Optical Character Recognition, )
Genes: AHR, ESR1, GATA3, RBX1

